Organism: Homo sapiens
Source: KEA3, The Kinase Library library
Content: substrates predicted from peptide-array kinase motifs

Predicted substrates (802):
ABLIM1, ABLIM3, ACTL8, ADGRG1, ADGRG7, ADRB1, ADRB2, AEBP2, AGAP2, AKAP12, AKAP13, AKAP17A, AKAP9, AKNA, ALKBH5, ALOX5, ALPK3, ALS2, ANK3, ANKRD33B, ANKRD34A, ANKRD34B, ANO6, APTX, AQP2,
AREL1, ARFGEF2, ARHGAP11A, ARHGAP17, ARHGAP20, ARHGAP21, ARHGAP23, ARHGAP28, ARHGAP31, ARHGAP39, ARHGAP9, ARHGEF11, ARHGEF12, ARHGEF17, ARHGEF18, ARHGEF2, ARHGEF26, ARHGEF5, ARHGEF7, ARID3A, ARID4A, ARID4B, ARPC2, ASH1L, ASPHD1,
ASPM, ASXL2, ATF7, ATF7-NPFF, ATF7IP, ATG2A, ATL2, ATOSB, ATP1A1, ATR, ATRX, ATXN1, BAG6, BAHD1, BAIAP2L2, BCORL1, BEGAIN, BICDL2, BIVM, BMAL1, BMI1, BOD1L1, BORCS6, BRCA1, BRWD3,
BTK, CAAP1, CABLES1, CACNA1C, CAD, CALD1, CAMK2A, CAMK2B, CAMKK1, CAPN1, CAPN2, CARD11, CARMIL2, CASP9, CBARP, CCDC120, CCDC80, CCDC86, CCDC88A, CCDC88B, CCDC88C, CCDC9, CCNY, CCNYL1, CCS,
CD163L1, CDC25A, CDC25B, CDC42BPA, CDCA2, CDCA7, CDCA8, CDK12, CDK13, CDK14, CDK16, CDK17, CDK18, CDK9, CDKN1A, CDKN1C, CDR2L, CENPA, CEP128, CEP170, CFTR, CGNL1, CHD1, CHD2, CHD4,
CHERP, CHKB, CHORDC1, CIC, CIT, CLASP1, CLDN23, CLEC16A, CLIC6, CLK3, CLK4, CLN3, CMYA5, CNOT12, COIL, COMMD3-BMI1, CRACD, CRACDL, CRACR2B, CREBZF, CRYBG1, CRYBG3, CTDSPL2, CTNNB1, CTR9,
CUX1, CWC22, CXCR5, DAAM2, DAPK3, DCAF10, DDA1, DDX23, DEF6, DENND1A, DENND2C, DENND4A, DENND5A, DENND5B, DENND6A, DEPDC5, DGAT1, DGKZ, DGUOK, DLC1, DMAP1, DMXL1, DOCK1, DOCK6, DOT1L,
DR1, DRD4, DSN1, DSP, DST, DUOX1, DUS3L, DUSP7, DUSP9, DVL2, EBAG9, EFS, EHBP1L1, EI24, EIF4G1, EML3, EMSY, EOMES, EP400, EPS15L1, EPS8, EPS8L2, EPS8L3, EPSTI1, ESR1,
ESR2, ETV1, ETV5, EVI5, EYA1, FAM110A, FAM135A, FAM53C, FBH1, FBXO41, FBXO42, FHIP1B, FHOD1, FHOD3, FKBP15, FLII, FNBP1L, FOS, FOSL2, FOXP2, FOXP4, FRAT1, FRMD4B, FRY, FRYL,
GABRB3, GARRE1, GAS2L1, GAS7, GATA3, GLI1, GLI2, GNA12, GOLGA3, GOLGA5, GON4L, GP1BA, GPATCH2, GPATCH8, GPR15, GPR161, GPR174, GPRIN2, GPSM2, GRIN1, GRIP1, GRIP2, GRK7, GRN, GRWD1,
GTF3C1, GTSE1, GUCA1B, GYS1, H2BC3, HAUS6, HBP1, HDAC7, HEATR3, HECTD1, HERC1, HEXD, HEXIM1, HIVEP1, HLCS, HMGXB4, HNRNPU, HOXB4, HPS5, HSD17B11, HSPB6, HSPG2, HUWE1, IBTK, IER2,
IER3, IL1A, IL1RAP, ILDR1, IMMT, INAVA, INCENP, INF2, ING5, INTS3, IRAG1, IRAG2, IRF2BP2, IRF2BPL, IRS1, IRS2, ITGB1BP1, JADE2, KANK1, KAT5, KATNIP, KCNH2, KCNJ16, KCNK3, KCNK5,
KCNK9, KCNMB4, KCNN2, KCNQ1, KCTD15, KDM3B, KIAA1671, KIF13B, KIF1C, KIF20B, KIF23, KIF27, KIF2A, KIF2C, KIF3A, KIF4A, KIF7, KMT2A, KMT2C, KMT2D, KNL1, KRCC1, KRTCAP3, KSR2, LAG3,
LARP1, LARP4B, LARP7, LATS2, LDB1, LEMD2, LIMCH1, LIMK2, LIN9, LIPE, LLGL2, LMO7, LPP, LRCH3, LRP4, LRRFIP1, LRRFIP2, LTBP2, LTF, LURAP1, LYAR, LYL1, LYST, MACF1, MAGED2,
MAP2, MAP3K11, MAP3K2, MAP3K7, MAP7D1, MAPKAP1, MARCHF7, MARK1, MARK4, MAST1, MAST2, MAST3, MAST4, MATR3, MCOLN1, MCOLN2, MED14, MEPCE, METAP2, MEX3C, MEX3D, MGA, MICAL1, MICAL3, MICALL1,
MIDEAS, MIIP, MKI67, MLLT3, MLPH, MLXIPL, MORC3, MPHOSPH8, MPIG6B, MSANTD4, MTF2, MTMR14, MUC16, MVD, MYBBP1A, MYBPC3, MYD88, MYH15, MYO10, MYO1E, MYO1F, MYO3A, MYO7B, MYO9A, MYO9B,
N4BP1, NAV3, NCAPH, NCBP1, NCF1, NCK1, NCOA6, NCOR1, NCOR2, NDE1, NEDD4, NEK4, NELFA, NEO1, NES, NET1, NFATC1, NFATC2, NFATC4, NFRKB, NGEF, NHS, NIFK, NISCH, NKD2,
NOL8, NOLC1, NOP2, NOP56, NOS3, NOXA1, NRDC, NSD2, NUFIP2, NUMA1, NUP133, OBSCN, ORAI1, OSBPL11, OSBPL5, OTOP3, OXR1, P2RY2, P3H3, P4HA1, PABIR1, PABIR2, PAK3, PAK4, PALB2,
PANK2, PAPOLG, PARP10, PARP8, PBRM1, PCLO, PCM1, PCNT, PCNX1, PDE1C, PDE3A, PDE3B, PDE7B, PDLIM5, PELI1, PEX10, PFKFB2, PFKFB3, PHC2, PHC3, PHETA1, PHF14, PHF2, PHF20, PHF3,
PHF8, PHLDB1, PHLPP2, PHRF1, PIANP, PIMREG, PIP5K1C, PITPNC1, PITPNM1, PKD1, PKD2, PKLR, PKP3, PLCB2, PLCB3, PLCG2, PLCL1, PLEC, PLEKHA3, PLEKHA5, PLEKHA6, PLEKHG2, PLEKHG3, PLIN1, PLIN5,
PLK1, PLPP6, PLPP7, PLXDC2, PLXNB1, PML, PNN, POLR1E, POLR1F, POLR3C, POU2F1, POU2F3, POU5F1, PPFIA3, PPFIBP1, PPHLN1, PPIP5K2, PPM1H, PPP1R10, PPP1R11, PPP1R12A, PPP1R12C, PPP1R13L, PPP1R8, PPP2R5C,
PPP2R5D, PREX1, PRICKLE3, PRKAG2, PRKAR2A, PRKAR2B, PRKD1, PRKD2, PRKD3, PRKDC, PRPF38B, PRR36, PRRC2C, PRRG4, PRRT3, PTGER4, PTPDC1, PTPN12, PXN, PYGB, PYGL, PYGM, PYGO2, RAB11FIP5, RABEP1,
RAI14, RALA, RAP1B, RAP1GAP2, RAPGEF1, RAPGEF2, RAPGEF6, RARA, RARG, RASAL2, RASAL3, RASD2, RASGRF1, RASGRF2, RASGRP2, RASSF1, RASSF4, RBM15, RBM15B, RBM17, RBM34, RBM5, RBM8A, RBSN, RECQL4,
REM1, REM2, RET, RFFL, RFX5, RGCC, RGS18, RHBDF2, RIF1, RIPK1, RIPOR2, RNF111, RNF157, RNF169, RNF19A, RNF217, RNF31, RPL15, RPL34, RPS6, RPTOR, RRAD, RREB1, RSBN1, RSF1,
RTKN, RTN4, RWDD2B, SACK1E, SACK1G, SACK1H, SALL3, SAP30, SAP30L, SAPCD2, SART1, SASH1, SASH3, SBNO1, SBSPON, SCAF1, SCAP, SCARF1, SCLT1, SCN7A, SCYL2, SECISBP2L, SENP2, SENP7, SEPTIN1,
SETD1A, SETD2, SETD5, SETMAR, SETX, SF1, SGO2, SGPP1, SH2D3A, SH2D5, SH3PXD2A, SIK2, SIPA1L3, SKI, SLA, SLA2, SLC14A2, SLC18B1, SLC43A2, SLC4A4, SLC66A2, SLC6A15, SLC7A6OS, SLC8B1, SLC9A3,
SLF2, SLX9, SMARCAD1, SMARCC1, SMARCC2, SMCHD1, SNIP1, SNRK, SNX12, SNX3, SON, SORBS2, SOS1, SOX5, SOX6, SOX9, SP100, SPECC1L, SPEG, SPIN1, SPIRE1, SPN, SRBD1, SRC, SRCAP,
SRGAP3, SRMS, SRRM1, SRRM2, SRSF10, SRSF12, SRSF2, STAR, STK11, STK11IP, STK24, STK32C, STRADA, SUCO, SUGP2, SUN2, SUPT16H, SUPT6H, SYMPK, SYN1, SYNE1, SYTL1, TACC2, TAF15, TASOR,
TBC1D30, TBC1D5, TBX15, TCOF1, TENT2, TESK2, TFE3, TFEB, TGFB1I1, TH, THEMIS2, THOC5, TIAM2, TICAM2, TIGIT, TKFC, TMEM131, TMEM163, TMEM237, TMEM40, TMEM94, TNFRSF11A, TNNI3, TNS1, TOP2A,
TOP2B, TOR4A, TP53BP1, TP53RK, TPGS1, TPH1, TPH2, TPR, TRA2A, TRA2B, TRAK1, TRIM17, TRIM32, TRPC6, TRPS1, TSPYL2, TTC14, TTC39A, TTC39B, TTF1, TTN, TUSC2, TWIST1, UBA1, UBE2J1,
UBE2O, UBR5, UFL1, UHRF1, URI1, USP13, USP34, USP40, USP6NL, UTP18, VANGL1, VPS13C, VTN, WDR13, WDR26, WDR4, WDR43, WDR62, WDR81, WNK1, WNK4, WRNIP1, WWC3, XRN2, YJU2B,
ZBTB44, ZC3H11A, ZC3H11B, ZC3H12C, ZC3H13, ZC3H14, ZC3HAV1, ZCCHC17, ZFC3H1, ZFP36L1, ZFP36L2, ZFP91, ZFR, ZFYVE19, ZMYM4, ZNF106, ZNF212, ZNF318, ZNF337, ZNF394, ZNF518A, ZNF561, ZNF562, ZNF609, ZNF687,
ZNF800, ZNF839

Kinase: PKACA (protein kinase cAMP-activated catalytic subunit alpha)
